microRNA set: SEC61A1
Species: Homo sapiens
Database: miEAA, NPInter mature

microRNAs (10):
hsa-miR-497-3p hsa-miR-615-3p hsa-miR-5590-3p hsa-miR-4769-3p hsa-miR-30c-1-3p hsa-miR-218-5p hsa-miR-142-3p hsa-miR-589-3p hsa-miR-30c-2-3p hsa-miR-299-3p
